# mammary gland lobule development

Organism: Homo sapiens
Source: Gene Ontology annotations
Aspect: biological process
Evidence codes: IEA electronic annotation; ISS sequence or structural similarity

The progression of the mammary gland lobule over time, from its formation to the mature structure. A mammary gland lobule is a small rounded projection of the mammary gland.

Genes annotated directly (1):
- FOXB1 (forkhead box B1): involved in, ISS; IEA

Further genes annotated to more specific terms (3):
ID2 VEGFA ERBB4

Identifier: GO:0061377
Parent terms: is a animal gross anatomical part developmental process; part of mammary gland development
Child terms with annotated genes: mammary gland alveolus development (4)
